Organism: Homo sapiens
Source: Enrichr library CellMarker 2024
Set type: marker genes of a cell type
Resource: http://bio-bigdata.hrbmu.edu.cn/CellMarker/

Genes (23):
CCR7, CD68, CD80, CD86, CXCL10, CXCL11, CXCL12, CXCL8, CXCL9, FCGR1A, HLA-DRA, IL12A, IL12B, IL1A, IL1B, IL23A, IL6, IRF1, IRF5, NOS2, STAT1, TLR4, TNF

Gene set: M1 Macrophage Lung Human
